# gei-11 (snRNA-activating protein complex subunit 4 homolog) (part 1 of 2)

Organism: Caenorhabditis elegans
Source: TF2DNA, genes with a predicted binding site upstream

Predicted targets (5987):
numr-1 Y69H2.9 F21C10.1 rpl-10a syf-2 fbxa-195 srx-80 nep-1 C23G10.2 nspa-9 sru-27 tag-335 ZK973.9 ech-4 zip-12 B0205.13 mboa-5 C49F5.6 nhr-165 F55G7.1 glb-16 ipla-3 fbxa-143 C26B9.3 pqbp-1.1
mab-31 K02E7.1 F47G4.5 nhr-100 bah-1 osta-2 Y62H9A.12 twk-4 T19D2.3 F14D7.12 asm-1 tax-2 Y65B4BR.1 hrg-7 cal-4 F53B3.6 B0205.9 K05C4.5 inf-1 ZC247.1 unc-41 F26F4.8 F29C12.6 T27A8.2 Y44F5A.1
Y50D7A.8 mcd-1 srbc-79 F08D12.12 F25B4.4 odc-1 C16C10.9 gmap-3 cutc-1 F55A3.6 nhr-169 msh-4 F13D11.4 C04F5.9 rcq-5 lgc-47 fmo-5 ent-7 B0238.13 B0303.14 ztf-23 bath-44 D2030.3 cpg-19 F23D12.3
F02E9.3 mrps-18A ceh-7 nft-1 tag-344 F53B1.3 gon-14 math-1 zipt-11 pms-2 col-52 cel-1 C30F12.5 T10E9.4 nlp-59 K01A12.3 col-76 C24B9.3 npp-18 gst-8 R07E3.6 ugt-36 F58F12.1 his-16 tdpt-1
nhr-119 fbxa-37 ptp-5.3 nprl-2 T21G5.2 F12F6.8 gst-9 ddx-35 mstr-1 nlp-14 C40A11.6 rab-1 wrt-2 act-4 endu-2 clec-161 nspb-12 H10D12.2 rnp-3 C29F3.7 sax-3 lag-2 warf-1 F10G2.7 fbxa-209
nlp-62 F08G2.4 F31E8.5 ugt-59 sop-3 F07G11.1 asp-7 F31B12.4 K08E4.2 rei-1 Y57A10A.3 T23G11.1 ctns-1 Y1A5A.2 D2023.3 his-26 ran-3 W06G6.17 casc-3 sre-53 T05F1.7 col-104 tag-325 Y51H4A.23 F44E5.3
ZC15.3 tfbm-1 srt-7 ZC317.6 Y37H2A.14 npp-21 sup-9 B0513.4 acs-10 ifg-1 str-214 F20B6.1 ZK418.10 gln-3 Y62F5A.9 nos-2 cpna-3 nhr-248 nfi-1 srh-104 djr-1.2 snt-1 enu-3.1 C52E4.12 Y105C5B.1
W05H5.1 nhr-78 F28H1.5 nep-11 C17E7.12 pan-1 K02E11.5 vab-19 cal-7 srh-212 srh-237 srg-68 ima-3 oac-28 vha-11 K07F5.8 clec-233 Y69E1A.5 Y66D12A.3 dnj-7 zip-8 exos-1 T27F6.6 sams-5 F49C12.12
fbxa-181 F52B5.7 gcy-1 T22B7.7 F54C4.4 T20B12.4 ZK154.4 T22B7.3 rbm-28 dop-1 cst-2 snf-2 srh-33 Y43F8B.29 ari-1.2 T27A1.3 rps-16 F48A11.4 T10B11.5 zyg-1 fbxc-5 ubc-8 pat-6 nas-39 Y43F4A.4
rgs-9 frpr-12 dpy-4 C52B11.4 srx-16 col-144 xbx-4 die-1 F54D12.11 gmeb-1 toca-2 acy-2 F56A11.5 irg-5 ucr-2.1 srh-154 C46A5.6 ugt-11 K05B2.4 F53F4.4 jac-1 F32D8.7 daf-22 let-23 far-6
str-69 paf-1 F38A5.8 npax-2 C24H12.4 srd-21 flp-18 T28H11.8 odr-4 col-142 spp-17 T16H12.3 irld-53 T10E9.6 W04G5.4 gpdh-3 T11G6.7 F14B8.6 cah-4 spc-2 B0205.1 ZK185.4 F28B1.9 gtnt-31 B0207.5
Y48G1A.1 cbp-1 sdz-25 col-146 ubh-1 tag-52 F21F3.2 ZK666.1 T25E12.16 F43H9.3 cyn-4 Y67D8C.9 C17H12.10 T16G1.2 ccdc-47 C36C9.5 mus-81 eor-2 rbm-7 ddr-1 degt-1 21ur-13728 daf-16 C54E10.6 sri-48
nhr-122 lido-7 daf-2 F40A3.2 mxt-1 C46E10.3 srh-305 symk-1 dsl-6 mstr-2 jud-4 cct-8 C08B6.11 str-108 F49C5.7 gplb-1 C26C6.8 ssq-2 vps-34 sre-8 lea-1 nhr-262 ndx-6 T02G5.11 C18A11.6
Y37F4.6 K07F5.15 nspg-5 twk-22 scl-12 fbxb-19 lbp-1 Y46E12A.5 C15B12.4 T01D1.4 F55A3.2 apt-9 K12H4.6 Y32B12B.1 scpl-4 acbp-5 sra-37 adm-2 dld-1 R186.3 sra-38 zzz-1 clec-226 K02H11.9 ekl-4
Y105C5A.22 mif-4 rif-1.1 C03C10.5 F54C9.3 cest-13 rnf-121 ZK402.2 C18B2.3 ZK892.6 H05C05.3 kbp-4 hlh-19 rps-23 T06D8.10 Y102A11A.9 gon-1 F07E5.8 T20F7.3 grl-5 R02E4.3 Y48G8AL.15 irld-15 pdr-1 nspd-4
srr-3 adss-1 car-1 C13A10.1 calm-1 Y53C12A.7 dsb-1 mod-5 tam-1 fipr-17 exos-3 Y9C9A.17 srlf-10 F58F9.8 nlp-5 C31E10.4 F28C6.10 F09B12.5 nkcc-1 Y59H11AR.3 slfl-3 bcs-1 hrpl-1 B0041.1 rpl-39
F22D6.8 hil-5 flor-1 srg-22 K12C11.6 Y38C1AB.1 W04G3.13 srx-89 F21F12.1 Y46G5A.23 mrps-16 nhr-15 Y22F5A.11 gfi-1 Y57E12B.10 npr-4 C01F6.14 W02B3.7 rml-1 paf-2 str-169 Y48G1BM.9 T26A5.2 rab-3 F22F7.7
irg-8 epc-1 JC8.4 F17C11.12 C04C3.7 erp-44.1 nlp-101 T28A11.6 ZC196.8 C01C4.3 alh-9 F44G4.3 mir-8199 C48B6.10 Y11D7A.3 F35C8.5 bop-1 srh-277 F29D10.1 crim-1 mans-1 ZK1248.17 F41G3.19 ints-7 R12E2.11
cyp-35A4 C03A3.1 amt-1 lin-44 snt-5 lgc-25 marc-3 nssp-87 W04C9.4 T05F1.15 rgs-7 usp-50 sri-51 hlh-3 T26C5.4 fubl-1 F11C1.7 sru-47 R148.5 pacs-1 K08E5.6 ZC443.7 pqn-13 C53H9.2 Y54E10BL.1
F25G6.8 plx-1 Y38F1A.8 gtnt-43 srj-55 ttr-52 pax-1 bgal-1 Y105E8A.13 irld-31 C48B6.4 F41G4.4 fbxb-105 nhr-47 F46H5.3 syf-1 cfap-20 vps-39 clpr-1 marc-2 ZK1055.7 ugt-44 F46B3.8 T10B5.3 lbp-2
Y38F1A.4 K07E1.1 Y42A5A.3 Y18D10A.11 F58A4.1 ZK1248.4 lido-10 arf-1 T11G6.2 C06A6.7 T13F3.6 str-254 frm-5.1 T04F8.2 clec-20 sdz-35 C10A4.2 F49F1.7 C46F11.6 R10D12.15 unc-68 rimb-1 hum-1 F35C5.4 T25B6.6
hil-3 dhs-8 kcc-1 nlp-80 T07D3.3 str-204 R10D12.10 W04E12.5 Y62H9A.4 Y47D3A.5 dbd-15 Y51A2A.16 C33E10.1 srw-118 gad-2 rmh-1 Y116A8C.49 F13A2.4 hrg-11.3 flp-2 scl-19 F56D2.8 srw-115 R193.3 fbxa-164
pqn-74 C46C2.6 srx-28 Y46G5A.8 srz-82 F47D12.9 memi-3 pde-12 gfi-3 ptrg-1 gly-7 C03H5.5 T02C1.2 col-109 kcc-2 pgl-3 mdt-15 str-230 C03B8.2 asg-1 mod-1 K07E8.7 EEED8.4 T02E1.6 F47F2.1
ZK669.2 srsy-1 grl-25 gap-2 C46G7.5 wnk-1 C38C3.4 Y19D10A.5 F18A11.3 Y5H2A.4 rml-5 F18E3.11 inx-18 Y71F9AL.8 C12D8.20 col-168 shq-1 C55B7.11 Y71F9B.1 F28B4.4 H23N18.5 fbxa-208 erh-2 idpp-2 phy-4
ent-6 dsl-4 F36H1.3 Y71H2AM.12 F35E8.2 pqn-80 algn-1 nhr-45 col-83 kin-9 nhr-266 col-71 cisd-1 srh-132 hrpf-1 npr-2 appg-2 fbxb-12 ssna-1 lst-2 rrf-1 C35E7.7 F46H5.2 T22C1.11 nstp-7
bkip-1 Y46C8AL.11 Y75B8A.19 sqt-3 C05C12.4 tbx-41 F55B12.2 R107.5 zfh-2 tba-7 degl-2 T26G10.8 skr-4 F55A11.1 T27E9.6 msh-5 srh-52 prdx-2 Y46E12A.2 col-50 lin-14 sra-18 H24K24.2 clec-185 F38B6.3
Y41G9A.6 inx-13 dct-1 Y20F4.4 C32B5.7 ttx-7 F01D5.7 T08H4.2 pps-1 oac-30 nhr-74 Y73B3A.4 C29G2.6 W04C9.5 ZC239.3 fbxa-11 nhr-172 suca-1 txt-10 gldi-3 smo-1 sams-4 clec-60 R05G9.1 Y48C3A.20
C12D8.13 crp-1 C47B2.2 srh-111 snf-5 ipla-6 cutl-5 kynu-1 nhr-286 srx-121 C17H11.2 sun-1 pfkb-1.2 ifa-1 C38D9.8 slx-1 Y95B8A.2 atf-8 R09E12.9 str-63 clc-13 C13A2.12 srx-98 snb-7 camt-1
pzls-1 npr-23 F11A5.5 srg-59 mct-3 tsp-7 R12E2.14 unc-15 Y37A1A.4 fcmt-1 mff-1 unc-89 eps-8 hsd-1 tyra-2 K10F12.6 Y67H2A.2 his-38 B0207.6 nlp-51 dop-3 eif-3.J C14C6.2 smg-6 str-143
hyl-1 ZK792.5 dcap-2 srz-12 srw-73 clec-116 F07E5.7 tag-97 tre-3 R11.4 ZC21.8 K03B4.1 C50B8.4 dlc-5 F10A3.12 R166.3 fmi-1 crh-2 idpp-5 vps-45 T09F5.10 mct-2 B0034.2 srrt-1 his-37
abu-12 Y54G2A.18 srh-258 mrpl-51 fat-2 K07E12.2 str-261 F11A5.6 F23F1.2 C17D12.3 T05D4.2 nasp-1 galt-1 tir-1 C55A6.10 hrg-11.4 clec-260 F09G2.2 ari-1.1 mrps-33 csq-1 C29F7.10 ceh-5 F07G6.8 fbxa-22
F40G12.4 srz-74 C41D7.1 C07G1.7 gop-2 srg-53 agns-1 lips-16 K11H12.5 lido-15 ndub-6 ttr-18 rpn-12 xbx-1 dut-1 lin-5 C01B10.7 F10E7.5 F22E5.11 Y116F11A.6 F36H2.5 mrps-21 R148.7 F59C6.16 C17H11.1
natc-2 Y40H7A.9 slc-25A32 fbxb-1 Y73F8A.1159 F55H2.5 dyf-13 R05G6.10 pde-6 uev-2 ZK909.3 dmd-3 nspe-4 jnk-1 cua-1 dpy-13 fbxb-72 got-2.1 Y46E12BR.1 W09G3.1 ZK1053.1 clpr-2 T04F3.5 F19B10.4 bcat-1
K09E3.7 F54E4.4 srh-201 C04F12.7 gck-2 spe-4 acl-3 ercc-1 mel-32 cutl-20 pyk-1 gad-1 C17H12.2 nssp-38 Y45F10B.3 gtnt-48 unc-78 F17E9.3 sru-6 F22H10.4 C08F11.13 B0024.18 kin-35 ceh-85 col-145
C39E9.7 nlp-49 C23G10.5 lec-10 skpo-3 lin-41 cyp-33C9 W02D9.6 C07C7.1 aps-2 ife-1 srz-48 F31A3.3 lfi-1 tbx-34 fbxa-74 tsp-20 F19B10.11 F20D6.9 tbc-11 ugt-10 K08D12.3 srz-44 twk-5 try-1
tbc-17 srg-30 Y52B11A.19 ZK673.1 arl-13 tbb-2 avr-15 baf-1 tax-6 prx-1 C50H2.4 rap-1 Y7A5A.5 cyp-13A11 Y18D10A.23 F39E9.14 srx-63 srz-10 fbxa-118 F01G4.6 T20D4.16 col-157 str-4 F57C12.2 cyk-4
eef-1G pqn-88 lev-1 C35A5.3 F10G7.12 cbd-1 C17A2.4 srw-1 F25B4.8 ZK177.3 cest-35.2 qns-1 C24H12.12 rgs-2 F31E8.4 T19C9.8 ins-36 rheb-1 M03E7.2 metl-17 F09B9.5 ZK1053.6 elo-6 C26B2.7 R10E4.3
dbd-8 rps-13 nssp-43 K07A1.13 dhs-24 T13C5.9 srh-137 srx-5 clec-202 fbxa-141 hsp-60 F23C8.7 uaf-2 slc-17.8 Y102E9.6 H16D19.3 seb-2 F38A1.13 fbxa-213 aptf-2 vps-24 sur-7 nucl-1 nas-30 gpa-3
B0250.18 Y102A11A.3 F33H12.7 dmsr-12 lgc-19 npr-17 C07G1.6 Y43F8B.2 ttr-24 R11D1.7 maf-1 Y10G11A.1 ugt-30 usp-39 pinn-1 blos-7 sel-9 Y47H9C.9 lido-13 saps-1 cdh-5 C06A5.8 F11D5.6 F59B1.10 F12E12.1
lipl-1 dmsr-3 F25E5.16 lmtr-3 nhl-2 F59B2.8 M04C9.2 W02B12.13 plc-2 pes-10 bus-8 jmjc-1 glp-1 nspe-8 atat-2 F41C6.2 cnt-2 F14F8.14 mnk-1 dylt-1 C52E2.4 nhr-54 metl-2 phat-2 srd-31
nssp-18 gtf-2E2 sri-42 spe-6 F59A7.5 dpy-27 mau-8 C46A5.4 sqv-5 inpp-1 cdk-2 alh-2 mom-1 C45G9.2 C10F3.7 Y47G6A.18 ztf-16 C55C3.2 F26D2.3 nhr-263 Y42H9AR.5 npr-18 F53B6.5 mdt-1.2 scvp-1
F47B8.13 tbc-1 cepr-104.1 C27F2.6 srsx-22 Y51B9A.8 Y66D12A.11 btbz-2 C16C10.1 fcho-1 nssp-24 F44D12.10 fbxb-17 F16H6.8 cdr-1 T19H12.2 oaz-1 exoc-7 D2092.4 gur-5 gln-6 F58B4.6 Y47G6A.9 srh-181 fbxb-41
cyp-25A6 rpac-19 jbts-14 gsp-4 rin-1 ttbk-7 ser-7 R06C1.6 droe-4 spk-1 W03D8.1 R13H4.7 R07B7.10 F46A8.7 Y45G12C.10 srj-9 srh-98 crmb-1 ztf-22 arrd-18 mrpl-50 aph-2 mtm-10 del-8 T05B4.9
ref-2 gem-1 hsp-16.21 sut-2 Y37D8A.2 oac-6 bcl-7 tsp-13 R08F11.1 rgs-8.1 W10G6.6 wdr-5.1 ecps-2 swp-1 ZK622.5 C51E3.9 Y17D7C.1 F46A8.3 R102.4 cox-11 egg-4 str-144 wrk-1 srw-133 Y43C5B.2
tdo-2 srh-255 F36H12.14 srx-73 srw-117 srw-137 pak-1 hars-1 T07H3.8 T28D9.11 dpy-2 srw-129 H11E01.2 coa-4 spr-3 srt-54 T04A8.13 T02G6.6 ZK632.4 Y40H4A.2 ZC477.2 srh-46 egc-3 F35E8.1 ZK218.1
R08B4.3 col-40 srbc-15 gadr-4 moma-1 F41G4.8 nlp-119 F52D10.4 AH10.2 clec-118 pah-1 dgn-3 ugt-63 Y105C5A.26 phat-7 C53A5.9 exc-5 C04F12.16 prpf-4 C52B9.4 Y54G2A.57 W07E6.5 K10C3.4 T04C12.1 K09E3.2
Y8A9A.3 M163.7 hil-6 cey-3 pud-4 F36H5.9 F42A9.8 inx-1 C49G7.10 K02F6.6 snu-13 hnd-1 odr-10 nhr-89 R12B2.6 Y46G5A.7 vha-19 F39H2.3 F53G2.1 timm-23 F11C1.9 mrpl-32 F27C8.3 clec-103 F54C9.14
F21C3.6 nhr-35 ZK546.3 dhs-27 math-13 lgc-22 ZC21.6 cdk-14 hach-1 F54C1.1 ZK1025.3 ceh-44 chpf-1 srbc-5 fbxa-30 Y25C1A.8 nspd-5 lst-1 Y51H7C.1 ptc-2 sav-1 Y62H9A.3 trx-4 cox-7C str-164
ptp-3 R04F11.5 pabp-2 srh-304 ttc-36 Y57G11C.3 ubxn-2 Y39A1A.21 T16H12.1 unc-6 W03C9.5 Y54G2A.10 col-85 ZK1236.5 srh-216 srw-136 fbxb-102 Y39H10A.5 ncx-8 T13H5.1 cwn-2 daf-18 clec-46 acbp-1 vav-1
pfn-3 lips-12 dod-3 C52E2.5 pgp-5 clc-11 F11G11.5 srb-12 ZK1236.9 mml-1 F19C7.6 hum-7 gldi-5 srh-115 fat-1 cav-1 unc-31 mtm-3 srh-245 nlp-10 F07F6.1 Y55F3BR.11 stn-2 F08F8.9 mre-11
F28E10.4 Y73B3A.18 idpp-13 aakg-2 snpn-1 pign-1 msp-74 F38C2.1 hil-2 pccb-1 mrps-28 anmt-1 inx-9 W03F8.4 C16D9.5 ctnb-1 rplp-1 C45B11.5 F45F2.9 trp-2 spv-1 F13D12.8 cutl-11 rcor-1 R09H10.3
hmg-1.2 crn-4 srbc-16 Y20C6A.1 Y9C2UA.1 C36B1.13 M01D7.9 C47E12.2 sart-3 C03E10.1 ins-1 srh-128 pdi-1 exp-2 gon-2 pbs-4 K08E7.6 W09G12.6 col-79 B0563.6 letm-1 W03F9.4 DH11.5 nhr-255 pat-9
F26E4.4 Y76A2B.4 hsp-16.2 hlh-1 phac-1 acds-10 spe-45 col-73 Y38H8A.12 ain-2 Y50D4A.5 mlt-4 dnj-26 F18C5.5 dlg-1 F44D12.19 asp-3 ZK632.10 C09E7.10 C42C1.6 C29E4.12 F36D1.5 B0001.8 Y81G3A.2 rpl-35A
T02B11.4 F47C12.8 nhr-215 vsra-1 F58F9.10 Y37H2A.7 unc-49 cox-17 C53B7.3 pqn-24 F59F5.7 old-2 T13A10.1 tag-272 K08E3.2 nhr-283 rgef-1 Y55F3C.4 F58E6.5 H27M09.5 srg-61 T06G6.8 T06G6.5 ZC15.1 C27B7.7
tnt-3 emb-1 dus-2 srx-53 lim-9 B0495.5 Y43F11A.1 sin-3 mlt-9 cyp-34A8 psme-4 pab-1 Y39G8C.2 srbc-30 gcy-23 W03F11.4 strd-1 F52D2.7 nhr-19 cdk-4 klo-2 srv-9 fbxb-40 ZC196.5 unc-58
Y51A2B.4 nhr-285 C28F5.1 col-93 T04F8.3 dnj-3 nol-10 fbxc-15 K09C6.8 T01C4.8 T04C9.2 F23H12.7 T28A11.5 ZK1225.1 W01A11.7 B0310.2 ttr-8 F26F4.6 scl-17 T22G5.1 let-70 C24A8.5 leo-1 mtg-1 F32B4.2
C27H6.8 grl-17 F26F2.5 cwf-19L1 nas-10 ubc-1 srx-118 gldi-10 C17B7.9 Y27F2A.11 dpy-28 sbt-1 sdz-38 Y45F10C.1 gtnt-56 sri-47 nhr-16 C31A11.13 C04E7.4 ZK909.7 alg-1 pacl-1 K04C2.3 T09F3.5 Y69E1A.8
memi-1 ceh-58 nhr-252 pll-1 lmp-1 arrd-5 daf-28 gls-1 T26G10.1 F07H5.10 F59A2.5 nhr-274 K08C7.4 him-18 R07E3.7 rpc-25 sra-1 glh-3 W05F2.6 ZK1307.1 K10B2.4 spe-29 F27D4.6 snap-1 Y43F8B.15
T28D6.5 W05B2.2 F42H10.6 C45G7.4 M199.7 T25B9.1 Y45G5AM.7 W03B1.3 sym-2 F43G6.8 gop-3 T19H12.12 ZC53.2 F56H9.8 fbxb-108 srz-13 sgt-1 Y54G2A.24 elt-3 F08B4.3 Y38H6C.25 col-20 irld-37 C01G6.4 wht-7
str-77 sknr-1 gpx-5 F26F2.10 ZC518.4 Y71H2AR.2 D1007.10 smex-2 K12H6.5 lbp-9 rmh-2 F02E11.3 nphp-1 gst-42 K03A11.6 ile-2 paic-1 F45H10.5 F48E3.2 prp-18 mans-2 col-179 clec-80 dys-1 Y45F10B.13
tdpo-1 nspg-10 pen-2 R05C11.4 Y50D7A.13 EGAP5.1 C34D1.4 F26F2.3 lron-14 Y43F8B.28 Y71A12B.11 Y45F10B.59 slcf-1 lys-4 zen-4 Y39B6A.32 T25F10.1 nspb-11 fbxa-81 twk-11 dot-1.1 ugt-60 clec-245 str-149 Y6B3B.7
npr-28 grd-3 add-1 atz-1 C09E7.7 Y41C4A.22 twk-30 vang-1 toh-1 srh-217 icmt-1 dnc-4 pigv-1 C07A4.3 Y51H4A.21 srlf-16 sulp-2 mct-6 ttr-23 C41H7.1 puf-3 fib-1 K12B6.9 Y67A6A.1 srt-27
unk-1 T01C3.2 mex-5 gst-36 Y51H7C.10 pri-1 ceh-9 ncx-1 lin-25 maa-1 cdh-9 nhr-161 pkhm-2 C09G12.5 Y37B11A.3 F01G12.6 C08H9.15 T09A5.14 nlp-16 F53B6.13 pqbp-1.2 Y56A3A.16 fndc-1 rib-2 T22F3.10
T09B9.5 glr-7 kcc-3 F49H12.7 F02E9.7 T08D10.3 nlp-29 lgc-24 egl-45 cnc-9 F23H11.2 srx-78 T19A5.3 mct-1 K06A9.2 igcm-2 ifo-1 F46H5.5 nhr-48 F01E11.3 srv-26 vab-2 T25B9.4 ven-1 nhr-76
srw-67 Y6G8.14 mlp-1 ZK512.2 clec-83 Y53F4B.24 dpy-1 cutl-6 cyn-6 mpst-1 grl-26 hsp-12.3 irld-66 cam-1 F49H6.5 Y54G2A.15 T06F4.3 math-16 rnp-8 hrg-9 CC8.1 syx-16 dnj-2 Y75B8A.10 tsen-34
tkr-1 rps-19 apl-1 srh-193 cpr-5 M01G12.5 elof-1 Y51A2D.13 pyt-1 clec-218 ins-17 sir-2.2 F41B5.1 R08C7.11 gskl-2 unc-42 nep-2 Y52B11B.1 pde-4 srz-70 ZK218.3 Y47D7A.13 dsh-1 hda-4 F47B10.9
fbp-1 sri-9 T11F9.14 crb-3 Y94H6A.10 lact-5 F28A10.7 srsy-2 srx-102 lgc-48 T02E9.6 fbxa-16 coel-1 ceh-99 dmd-4 ftn-2 miro-1 Y113G7A.22 snrp-40.1 T06A10.2 cgp-1 F33G12.3 C06C3.3 ges-1 wbp-11
pkal-1 sec-15 T16G1.6 F37B4.10 glb-26 fpn-1.2 W06G6.20 ddl-3 F40H6.6 K09C8.9 fbxa-221 npp-14 ntl-2.2 srxa-4 F42A6.6 phat-4 srr-4 trpa-2 F13H10.6 W05B10.3 C06B3.16 Y57E12AL.6 unc-59 lpr-3 rpn-8
K12B6.11 Y46D2A.3 str-119 adpr-1 skr-9 C17D12.5 lam-1 mafr-1 ZK616.3 T04C12.9 fkb-6 C16D9.4 R04B3.1 spt-16 sop-2 nlp-3 glt-1 dmsr-7 his-24 R06B10.2 etfb-1 irld-35 lim-4 R08A2.9 dmsr-14
F56B3.4 lrch-1 chil-6 F36H5.13 lron-9 Y54G11A.1 inx-15 tmbi-4 F55G11.2 scpr-1 srh-171 fipr-2 srx-58 Y61A9LA.12 cpg-23 efl-1 paa-1 mxl-3 K08C7.1 mrpl-2 F32A5.4 F40G12.7 pat-12 acs-20 F22E5.17
ZK354.2 srh-41 pkc-2 sec-61.B wts-1 dct-7 Y53G8AR.6 F25B5.3 nhr-9 Y75B8A.33 eif-2D zipt-7.2 ZK757.2 tomm-70 hpl-1 F41H10.3 T02G5.4 clec-204 F27B3.7 F28H7.8 slo-1 srx-7 zig-7 unc-50 eif-1
fkh-7 nrde-4 col-91 C04E12.5 F53F4.1 ZC190.5 D1022.2 M04D8.5 T26F2.1 F39H12.1 C52B11.5 B0212.3 F17B5.10 kal-1 Y49E10.21 fem-3 efhc-1 clec-191 F20A1.2 Y9D1A.1 C43D7.8 F26D2.13 pigs-1 C09H10.5 F22D6.9
idpb-2 cla-1 mlcd-1 F42D1.4 nhr-111 sdpn-1 vglu-3 tsp-19 gst-16 idpc-7 nekl-4 cyp-44A1 H32C10.1 ces-2 emb-9 cus-2 unc-84 grl-23 rskn-1 F25G6.9 nhr-52 ptp-5.1 C17C3.24 C39E9.8 fbxb-84
ret-1 fbxa-133 paqr-3 srx-55 C16D9.9 ttc-5 srt-11 arc-1 itm-2 gtnt-26 T13G4.4 gei-14 frm-10 hcp-3 spn-4 T09E11.10 dcn-1 rbx-2 F55A11.7 vglu-2 Y39H10A.4 nlp-46 idpp-9 Y43D4A.6 tmem-184
srh-291 rict-1 gtbp-1 fntb-1 Y6G8.16 asp-5 fat-6 W08E12.7 C18B2.4 ceh-63 B0302.2 Y110A2AR.1 lin-32 melo-2 nhr-158 Y32G9A.3 gly-10 W05F2.8 str-238 mtcu-2 cdc-48.3 sri-30 Y41G9A.5 lin-7 Y56A3A.22
dss-1 sri-31 F22F4.4 srz-67 F40F8.12 srt-52 did-2 T05E12.3 H03G16.6 srj-50 mrps-24 F07A11.4 T22D1.2 ccep-135 sto-6 irk-3 str-138 Y57A10B.2 tba-9 sri-28 Y49A3A.4 Y49E10.10 C08E8.3 fut-2 sri-71
C54E4.5 best-23 F20D6.10 T07F12.4 Y43B11AL.1 str-178 Y66D12A.19 C15H9.9 K04F1.9 ZK154.5 cyp-34A10 clik-1 F28F8.9 nhr-235 nhr-231 sre-35 C46A5.1 E02H4.4 spig-20 sru-39 cpsf-4 C36B1.11 C18B10.6 srfb-1 21ur-15312
dlc-4 lem-2 irld-51 nefr-1 tsp-12 ced-7 pyp-1 srg-26 F23A7.4 gpcp-2 hpo-25 Y43F8C.23 nspf-1 F40A3.7 emc-2 pigw-1 myrf-1 lpd-2 R03G8.1 ZK550.6 C04A11.1 F28C10.4 Y47G6A.22 clp-10 let-858
T23G5.3 trf-1 T24C12.1 str-97 F23C8.13 polq-1 vit-1 Y66A7A.9 C39E9.12 dmd-9 nep-23 sto-2 sri-57 aipr-1 svct-1 sre-47 Y71A12B.15 nhr-135 str-64 W03F8.6 C05C10.2 saeg-1 T05H10.1 txbp-3 lips-5
cup-16 K09D9.12 chil-2 C44C10.6 cyb-1 arrd-1 npp-3 C35D10.3 nhr-104 cdc-37 F29A7.5 F47E1.4 toe-4 magi-1 F55F3.4 Y71F9B.2 srlf-14 pup-3 madd-2 F31F6.1 K09E2.1 melo-3 algn-14 fbxa-153 B0303.16
trh-1 K04A8.3 R186.8 nssp-81 ilcr-2 ZK673.4 R102.11 fubl-3 his-11 cest-16 Y5H2A.1 nmr-2 C49A9.1 mig-15 D2062.5 C14A6.3 bus-17 F10D11.5 F46B3.14 nfyb-1 srh-73 Y67H2A.7 icap-1 aexr-1 ZC239.17
F41D3.11 K05C4.4 C54G6.3 srt-14 F44E5.4 F14H12.6 srt-70 rig-4 arrd-20 T05F1.8 K07H8.9 F53C3.6 F25H8.2 str-86 pkc-3 clec-129 dis-3 dpy-18 Y53C10A.10 F46B3.23 F30A10.13 btb-14 rpl-34 C35C5.9 W06B4.2
F14B6.3 C45E1.5 nspe-2 aip-1 sedl-1 ZK622.4 Y17G9A.4 2RSSE.2 ced-11 col-161 lgg-3 F19B10.2 tbc-14 col-46 ced-6 C28C12.11 ZK863.8 ndub-5 C37A5.7 ssp-9 Y57G11C.40 tpan-1 F45H10.2 dos-2 usp-48
F58D12.1 btb-12 ZK228.10 epg-8 col-99 fum-1 pitr-3 ZK430.5 C44B11.1 Y50F7A.2 ZC412.3 ptr-14 pal-1 F46C5.4 B0285.3 dct-16 flp-27 fbxb-114 ttr-6 myo-2 kin-34 clec-246 T24H10.4 uvs-1 Y41E3.18
Y54G2A.42 clec-114 Y62E10A.20 mcm-2 clec-261 cest-29 oac-34 grl-16 ubxn-1 klf-3 W04G5.7 clec-131 tin-10 mat-1 ero-1 cgh-1 srw-75 nlp-50 B0454.8 Y38F2AR.13 F42A10.6 ssq-3 F29B9.7 Y53F4B.18 clec-107
clec-225 srbc-75 fut-8 fbxa-58 R10F2.5 dnj-20 ZC239.2 T08D10.4 atp-2 T22C1.12 mrpl-53 ndk-1 exc-13 morc-1 his-9 W04C9.6 Y39E4B.11 egl-10 K09B11.5 tag-278 W03G9.10 lfe-2 spe-46 T26G10.3 F20B6.9
rpl-28 pqn-36 clec-208 K06H7.7 rpom-1 K01D12.1 srz-60 skr-17 F14F8.8 W09G3.6 F46F11.1 atp-5 F40A3.3 Y39G8B.7 mrpl-34 F25H2.3 acp-3 acs-5 Y102A11A.5 clik-3 F19G12.8 cdap-2 F59A6.4 clec-87 F42G4.5
F40F8.5 rnp-4 R13D11.11 pqn-82 T06E4.5 esyt-2 igeg-2 C44C10.11 hpo-11 snx-3 nssp-40 sri-4 pnp-1 dnj-25 sri-16 wago-11 Y39H10B.2 znf-598 clec-33 bus-1 srh-209 F54E2.4 str-229 F29A7.8 C01B10.3
R08C7.12 E03H4.8 etfa-1 srd-70 M117.1 H03G16.5 gst-7 penr-1 ceh-38 K09C6.7 Y105C5A.1274 F02E11.7 mks-6 K07A3.3 Y105E8A.14 gpd-2 nspa-6 F44E5.5 Y37E11AL.9 fkh-10 slmp-1 lap-2 F16G10.8 srx-65 dod-21
alkb-1 arrd-21 cab-1 cdkr-3 Y38H6C.4 tbx-37 D2023.1 srw-23 ptr-24 T13C5.2 srbc-45 C09G5.13 ZK1240.11 Y53H1B.2 Y46G5A.34 F28H6.7 dnj-16 F21H7.3 C08B6.14 nspa-7 ZK1055.3 col-178 fbxb-98 nssp-76 hsp-12.2
srw-89 Y69A2AR.23 nlp-12 K09C6.2 pfd-2 ing-3 bli-5 rpt-3 mttu-1 pigu-1 C04A2.15 mec-5 C09D4.1 Y53G8AL.1 W01D2.6 str-37 sshk-1 str-156 K04F10.7 srx-36 lov-1 col-47 srp-6 prel-1 ced-9
mat-3 hst-6 nhr-94 sas-4 twk-35 lgx-1 srd-72 C32B5.13 C05A9.2 F35C11.7 rsr-1 kle-2 Y106G6H.13 Y66D12A.21 his-59 wrt-5 F35C11.4 ras-1 nhr-60 K03B4.2 hlh-26 F32D8.13 C25H3.8 Y13C8A.2 cyp-33D1
C16E9.2 bbs-4 E02C12.10 M01G12.2 cap-1 gmeb-3 R13A5.11 Y71A12B.12 F49E12.8 eri-6 srbc-34 F56C3.1 F58A3.3 spp-19 bath-4 srh-57 F32B5.7 nspg-7.2 fbxc-27 str-263 nspb-8 K11H12.10 K05C4.8 nspg-14 srbc-3
nssp-53 C27D8.3 cest-28 inx-22 C24H12.8 F29A7.6 F11A5.16 cht-1 srh-32 mep-1 linc-121 pxn-2 K08B5.1 srh-71 flap-1 gogo-1 smcl-1 C08G5.7 B0554.2 Y71G12B.3 droe-8 F44B9.2 ZK666.8 Y55F3BR.2 cyp-33C6
C50B6.1 Y54E2A.7 osp-1 gei-1 T22E5.6 F53C11.4 nhr-230 ZC412.5 E02H9.7 ndab-1 Y82E9BR.7 K10G6.5 nlp-34 elo-8 C16A11.7 Y54G2A.16 prel-3 F14H12.8 xbp-1 sol-2 acl-7 rps-10 pycr-4 F55E10.4 ZK6.8
lam-2 Y43B11AR.3 twk-17 srg-7 F49D11.11 clh-5 tat-3 nex-3 mrg-1 str-134 C37H5.13 clec-119 twk-31 sod-2 R11F4.2 grl-4 ZC190.10 T25B2.1 anr-11 cpna-4 dnj-13 tomm-40 C26E6.12 abcf-1 C24D10.9
tkt-1 lec-5 clc-26 jmjd-3.3 21ur-12508 nas-18 unc-98 srh-180 nhr-42 Y51H4A.938 phat-6 vps-13A mec-9 T27A8.5 Y43F8B.22 Y45G5AM.9 W10G6.1 acdh-9 T26C12.3 ZK1290.14 T07D3.9 twk-25 F26A3.5 F11A10.6 srlf-28
nhr-232 C47F8.3 rps-27A nas-4 aakg-1 F20E11.5 K04E7.1 immp-1 F23B12.1 C49C8.2 T28H10.1 frm-1 str-89 srbc-54 R12E2.15 C32H11.3 clec-210 F36A4.4 K10C9.1 zmp-3 moc-1 pgap-3 nhr-51 sucl-2 gba-1
swan-2 slc-17.5 oac-46 haf-8 grif-1 mys-2 ZK1053.4 plpp-1.1 R08A2.1 trap-3 rdy-2 Y54G2A.19 nobh-1 pals-2 bath-30 C24H12.1 F45E1.1 try-9 F18A12.2 bli-3 ztf-3 arx-3 ebp-2 algn-3 Y22D7AL.6
Y105C5A.1 R31.2 C14B9.3 fbxa-57 cox-10 C14A4.9 kin-24 lid-1 W09D6.1 D2096.7 sox-3 slc-28.1 spe-10 cogc-8 R05H5.7 cog-1 acr-9 T23E7.6 grp-1 Y119D3B.14 srd-71 ZK616.1 nlp-32 Y42A5A.1 C08A9.3
W10C4.1 pdhb-1 Y11D7A.5 T20F5.4 top-2 sydn-1 R04A9.3 rpl-11.1 srd-8 agef-1 rtel-1 Y116A8C.3 nuo-6 C16B8.2 F56D1.1 T19C3.5 ram-5 F28B12.6 F49E11.7 Y55F3BR.6 vps-8 srbc-23 Y57A10A.29 Y116A8A.4 nol-16
wht-4 ZK262.4 ZK105.5 fbxc-32 F52C6.12 lev-9 F47B8.3 oac-7 lec-1 dop-5 C04F12.6 T28A8.6 fbxb-90 str-38 kars-1 str-246 ZK673.2 gcp-2.1 Y49A10A.2 Y42H9AR.1 Y42G9A.3 R160.5 Y43F8B.9 idpp-10 F07H5.7
C17C3.2 affl-2 cash-1 sox-4 copd-1 dhsl-4 math-43 C54C6.4 orc-2 kcnl-1 srg-38 gld-4 T01G1.4 W04B5.1 F38A1.9 msp-59 glb-15 F02H6.3 Y57G7A.1 C52A11.5 adt-1 cpn-1 vps-53 mbk-1 maph-1.3
Y39G8B.2 pqn-51 C08F11.10 C11E4.8 ztf-18 cnnm-1 eat-6 obr-4 T19C3.3 nex-2 col-65 C31B8.16 K03B8.4 mtr-4 aqp-1 C18H2.5 srv-32 B0261.9 spp-14 ZK686.5 dnj-11 acdh-13 K09F6.6 cbl-1 C34D10.1
ZK262.2 lido-8 nhr-121 Y41C4A.21 snt-4 Y73E7A.1 W01G7.4 T25G12.3 ztf-27 F53F4.12 F36D1.15 ZK84.2 K03H6.5 pas-5 Y47H9A.1 twk-49 mbk-2 bath-28 gda-1 sde-2 unc-17 dpf-7 ntl-3 kin-20 nhr-212
H12D21.10 F46F5.8 C27H5.2 bbs-5 F46C5.6 Y47G6A.19 ceh-75 fbxb-99 E01G4.6 srh-140 thoc-7 C02B8.6 srh-211 sel-7 sdz-27 fip-1 spp-11 bec-1 ant-1.4 C10G11.10 R02F2.8 F22B8.3 C17G1.5 K09B11.4 C06A6.4
orc-3 nhr-203 syd-9 srj-53 mrrf-1 T21B6.3 Y46B2A.3 spd-5 cox-6A K11H3.8 R05H10.1 pash-1 twk-36 apc-11 aldo-2 cdc-25.2 nlp-57 W02F12.2 Y49G5B.1 cpg-24 srt-44 srh-125 gar-2 ZK669.3 gly-15
C25E10.12 him-10 kin-31 Y57A10A.24 tmem-258 F34H10.2 K12C11.5 prmt-5 nep-12 Y1A5A.1 rpa-2 pho-14 T13C5.7 best-4 srw-82 clec-251 taap-1 F56F11.4 mag-1 C44B7.11 F47D12.3 ZC443.4 gpcp-1 ZK813.5 C47E8.4
ufd-3 fbxa-170 str-18 str-225 asna-1 Y38F2AL.6 dnc-2 fbxc-1 K01D12.15 Y39E4B.6 hlh-17 Y53C12A.8 pals-10 K08H2.4 F21D9.4 F16B4.3 mec-8 decr-1.3 F56C9.10 lim-8 srh-220 sri-46 let-611 K08D8.6 Y34B4A.4
dnbp-1 dmsr-1 his-25 W04G5.3 F35E2.5 F15D3.5 fbxb-106 nhr-146 slc-25A21 eri-3 ins-20 math-38 F58D5.2 marb-1 srb-17 oac-60 F55B11.3 grd-5 oac-45 F54C8.6 srab-4 inx-10 T10B10.8 C27C12.4 Y19D10B.1
tag-322 F28A10.1 alh-5 EGAP1.1 F46C5.2 C32D5.14 Y57A10B.6 F57C9.4 orc-5 mai-1 unc-29 Y45G5AL.1 cdk-5 srh-159 F47E1.2 dtmk-1 acs-16 Y119C1B.10 str-7 R07B7.6 K10G4.5 scl-13 Y46H3C.4 F40G9.7 21ur-13999
ant-1.1 C55A1.7 gsnl-1 C34C12.1 Y65B4BL.6 fdgt-2 T07C4.12 wdr-46 F40G9.19 F32D8.4 C36B1.14 C27B7.2 srv-6 pmt-2 cutl-21 Y48C3A.5 T02H6.3 M03B6.4 F36H9.8 srz-25 srh-145 lpr-1 tatn-1 ubr-1 tbc-2
M163.6 T20F7.1 T12D8.5 C07G3.10 Y53G8AR.1 famh-136 C31H2.3 K12H6.9 oig-2 pdi-3 T28B8.1 Y53F4B.5 mask-1 Y51H4A.22 F59B2.3 cya-1 clec-17 srh-239 nhr-41 C37H5.14 puf-9 irld-11 hosl-1 Y59E9AR.2 ulp-3
ins-26 lips-10 wac-1.2 C18D11.3 pgp-10 F55D10.4 frpr-9 Y73C8B.5 C05D9.7 F07C4.11 T24B8.3 Y40B10A.9 fkb-7 ptd-2 cnc-7 ZK380.4 kcnl-2 hlb-1 ceh-93 Y102E9.5 F17A2.13 polk-1 M03C11.9 nhr-233 T08G11.3
D2024.5 F53G12.9 nlp-64 C27B7.6 xpf-1 mrp-5 mfsc-1 sri-1 Y39B6A.7 flp-25 pgal-1 lbp-6 cyp-34A6 D1025.1 Y75B8A.18 sec-16A.2 F56B3.9 F25H5.10 skr-15 clec-101 ctn-1 fbxa-224 srj-33 clec-238 C34B2.3
inx-12 K02E10.7 lury-1 glb-1 hrpu-2 unc-103 unc-77 T23B5.3 Y52B11A.4 C35A5.10 scrm-8 ung-1 cyn-5 Y42H9AR.4 art-1 cul-2 ugt-58 F36F2.2 F41H10.9 T03F6.6 cfi-1 egl-13 unc-22 K02D3.2 C24D10.6
enu-3.6 F40F9.10 R151.8 sacy-1 Y73B3A.10 nhr-125 C08F8.15 C15H11.11 T08G5.9 R08C7.5 dpm-3 ZK945.7 fkb-1 Y45F10A.7 ubc-21 F36H9.7 marg-1 ZK688.10 exos-7 arrd-19 cysl-4 F10G7.5 prp-6 ain-1 hat-1
F52E1.14 T25B9.3 Y55F3AR.2 C45H4.14 Y82E9BL.6 F29A7.4 C10A4.6 gtnt-58 otpl-6 srj-29 vab-23 rsp-7 Y55F3AM.9 rps-11 Y57G11C.8 nipa-1 T13F2.2 C07F11.2 srx-26 T02H6.9 gcy-7 tag-273 C04C3.14 K02E11.10 F21F3.4
pcdr-1 C54G10.1 twk-34 ins-31 spin-1 F09C12.2 H12D21.6 T08E11.8 qui-1 nsph-4.3 T28D9.4 R05D11.9 Y116A8C.43 srt-16 cdt-1 C08F1.11 K08B5.2 pitr-6 ctbp-1 mif-1 F33E2.10 hrpu-1 cest-6 clec-135 str-52
T13G4.7 F28B4.1 bud-13 Y94H6A.2 Y50C1A.2 F14F3.5 Y48A6C.4 ndnf-1 rga-9 C49F5.3 C54D10.5 ZK856.11 C43F9.11 hsf-2 octr-1 srt-74 T19C4.24 str-154 tmem-231 E02H1.1 best-16 F55G1.1 K03D3.14 W03A5.1 T26C5.3
